Gene list: T98G
Species: Homo sapiens
Database: Harmonizome dataset GDSC Cell Line Gene Expression Profiles
Description: A immortal human brain-derived cell line cell that has the characteristics: Human cell line derived from glioblastoma multiforme (Caucasian). Hyperpentaploid chromosome count. TKG0471(Deposited from Tohoku Univ.). (Cell Line Ontology, CLO_0050636)
Set type: cell line
Association: gene-cell line associations by differential expression of gene across cell lines
Measurement: gene expression by microarray

High expression (129):
ABCC1 ATP6V1A TALDO1 EPHX1 CLSTN2 PSMD13 LMF2 TNFRSF11B SQSTM1 PDGFD ALG12 SLC7A11 IGFBP5 OSGIN1 PAMR1 CRELD2 GGT5 CROT LRRC41 KIAA1614 PTDSS2 CRYBB3 MKNK1 ISOC2 ITGA8
NSFL1C SLC12A4 GABRA2 HIPK2 EFCAB14 ITGBL1 GCLC PRDX1 NQO2 CD151 FOXF1 TBXAS1 TEX261 F11 HECTD3 ERI3 AKR1B10 LAMB1 TOM1 HSD17B2 GLA MED8 SIL1 CHPF2 AMPD2
TBL2 COPS8 RABAC1 TRMU KIAA0232 VEGFB TMEM80 GANAB RARB GALNS CANX TP53TG1 NFE2L2 SLC3A2 GMPPA COL6A3 PRNP PLPP1 RNH1 ELOVL1 SLC4A7 SLCO2B1 NQO1 CXCL12 TCTA
PFKL TSPAN4 TBC1D8 PDE5A ARMC9 B4GALT7 TRADD ATP6V0E1 DEAF1 G6PD RTN4 FTL CUTA AP5Z1 WNT5A PDX1 SGSH MMP2 ICOSLG CARTPT PRODH2 IFT27 CDH6 TMEM100 SLC39A7
B4GALT2 PGD COPZ2 GRIK1 ABCC4 PCYT2 HTR2A EFEMP2 COLEC12 CDK5RAP2 PTK7 POLR2L RIC8A NAGLU CACNA1S TPST1 LRP8 ABCB6 CLPTM1 TXNRD1 BLVRB HYOU1 PDIA4 SLC12A8 SLC5A3
HHIPL2 PSMD1 GPS2 PCDHGA11

Low expression (157):
ETNPPL, MOAP1, LACTB2, SPAST, TTC27, CIB2, STK38L, CSTF3, KLHDC2, MAPK13, CYP3A5, CCNB1IP1, FNTB, HNRNPC, SLC12A6, RAB11B, PIK3CA, ICE2, FGF12, SLC25A40, NIPSNAP1, PCOLCE2, DOCK4, RBM25, GPHN,
SMC6, HYMAI, SYN2, RFX2, FKBP3, CDKN2C, PPP1CC, CXCL6, PAX4, NELL2, MEF2C, RGS5, TCF12, SLN, AP4E1, KDR, RUNDC3A, KCNQ1, PPP2R5E, TAF4B, CHD7, ADNP, RCOR1, MOB3B, SESN1,
CAND1, ARID4A, USP53, PEX13, AP4S1, KDM6A, REXO4, SLC17A7, NNAT, CD1C, NEMF, PADI1, ARMC8, GYPA, CACNA1D, PDLIM1, TTC33, ENPEP, PLAC1, SGPP1, PARG, HSPA4L, ZFYVE21, ZNF74, COQ6,
FAF1, SERPINB1, PADI2, ABCA11P, RALGPS2, LOC202181, NUMB, GPM6B, SNX10, ADAMDEC1, TOPBP1, PARP2, NTRK3, OVOL2, ACADS, NUDT13, RBMY2FP, TDP1, NUP107, MGAT2, ATP2B2, ACTR6, ARTN, SLIT3, AREL1,
KARS1, GRIP2, TES, ACSM3, KLHL3, CNGA3, SLC2A9, ZNF107, SMAP1, ZNF674, PPP2R5C, PDK4, ZNF146, SLC4A1AP, KIAA0087, HRG, PKIA, PKP2, FEZ1, ZNF675, AIF1, H4C5, DYRK2, PRKCH, DHRS2,
PTENP1, DCLRE1A, CDKN2D, PAQR3, RNF170, ZC3H14, TNP2, SUSD4, JUP, CDK8, SCGB2A2, ARHGAP5, RNASEH2B, MARCHF5, MLXIP, STAB2, RASSF3, CDH1, RIPPLY3, ADH6, WDHD1, RPS19, GMPR2, PPP1R8, SIGLEC15,
ZNF518A, ZBTB14, EBF2, PRKAB2, GABRR2, LOC642236, NMD3
